# Chromosome 5, trisomy 5q

Organism: Homo sapiens
Source: Enrichr library DisGeNET
Set type: genes associated with a disease
Resource: https://www.disgenet.org

Genes (32):
ANXA5, ATOX1, ATXN1, CD14, CD34, CD74, CSF1R, CSF2, EGR1, F2R, FGF1, FLI1, GLRA1, HTC2, IL12B, IL3, IL5, IRF1, JAK2, KITLG, KLF1, LAMC2, MIR145, MIR146A, MYD88,
NPM1, RARS1, RPS14, SH3TC2, SPARC, TP53, TSC1
